microRNA set: pyridoxal phosphate biosynthetic process (GO:0042823)
Species: Homo sapiens
Database: miEAA, GO Annotations indirect mature

microRNAs (41):
hsa-miR-6088, hsa-miR-376a-5p, hsa-miR-3190-5p, hsa-miR-339-5p, hsa-miR-495-5p, hsa-miR-370-5p, hsa-miR-15a-5p, hsa-miR-4531, hsa-miR-143-3p, hsa-miR-620, hsa-miR-3121-3p, hsa-miR-30a-5p, hsa-miR-15b-5p, hsa-miR-4433a-3p, hsa-miR-16-5p, hsa-miR-4708-5p, hsa-miR-195-5p, hsa-miR-6849-3p, hsa-miR-670-5p, hsa-miR-4768-3p, hsa-miR-2115-5p, hsa-miR-3646, hsa-miR-421, hsa-miR-4770, hsa-miR-4800-3p,
hsa-miR-3926, hsa-miR-4709-5p, hsa-miR-516b-3p, hsa-miR-139-3p, hsa-miR-6509-5p, hsa-miR-4424, hsa-miR-7162-5p, hsa-miR-516a-3p, hsa-miR-548s, hsa-miR-1270, hsa-miR-382-5p, hsa-miR-18a-5p, hsa-miR-2054, hsa-miR-571, hsa-miR-1252-3p, hsa-miR-4786-5p
